TG(22:0/o-18:0/18:2(9Z,12Z))
Homo sapiens, Harmonizome dataset HMDB Metabolites of Enzymes

Link: http://www.hmdb.ca/metabolites/HMDB46991
Set type: metabolite
Association: protein-metabolite associations by manual literature curation
Measurement: association by literature curation

Genes (34):
- APOA1 (apolipoprotein A1)
- APOA4 (apolipoprotein A4)
- APOA5 (apolipoprotein A5)
- APOB (apolipoprotein B)
- APOC3 (apolipoprotein C3)
- APOE (apolipoprotein E)
- CD36 (CD36 molecule (CD36 blood group))
- CEL (carboxyl ester lipase)
- CES1 (carboxylesterase 1)
- CETP (cholesteryl ester transfer protein)
- CPT1A (carnitine palmitoyltransferase 1A)
- CPT1B (carnitine palmitoyltransferase 1B)
- CPT2 (carnitine palmitoyltransferase 2)
- DGAT1 (diacylglycerol O-acyltransferase 1)
- DGAT2 (diacylglycerol O-acyltransferase 2)
- LIPA (lipase A, lysosomal acid type)
- LIPC (lipase C, hepatic type)
- LIPE (lipase E, hormone sensitive type)
- LIPF (lipase F, gastric type)
- LIPG (lipase G, endothelial type)
- LPL (lipoprotein lipase)
- MGLL (monoglyceride lipase)
- MOGAT1 (monoacylglycerol O-acyltransferase 1)
- MOGAT2 (monoacylglycerol O-acyltransferase 2)
- MOGAT3 (monoacylglycerol O-acyltransferase 3)
- MTTP (microsomal triglyceride transfer protein)
- P4HB (prolyl 4-hydroxylase subunit beta)
- PLB1 (phospholipase B1)
- PNLIP (pancreatic lipase)
- PNLIPRP1 (pancreatic lipase related protein 1)
- PNLIPRP2 (pancreatic lipase related protein 2 (gene/pseudogene))
- PNPLA3 (patatin like domain 3, 1-acylglycerol-3-phosphate O-acyltransferase)
- PNPLA4 (patatin like domain 4, phospholipase and triacylglycerol lipase)
- SLC27A1 (solute carrier family 27 member 1)
